# fields

Organism: Homo sapiens
Source: Harmonizome dataset GeneRIF Biological Term Annotations
Set type: biological term
Association: gene-biological term associations from literature-supported statements describing functions of genes
Measurement: association by literature curation

Genes (22):
ABCB1 ABCG2 AMH AQP4 ARRB2 CCL20 CCR1 CDH1 COL1A1 CREB1 CYP1A1 DYRK1B GJA1 GJA5 ITGA1 ITGA5 ITGB1 KLC1 MMP8 PVALB TRIM13 WWC1
